Organism: Saccharomyces cerevisiae S288C
Source: Saccharomyces Genome Database phenotype annotations

Genes whose perturbation gives this phenotype (4):
- RAD3 (TFIIH/NER complex ATP-dependent 5'-3' DNA helicase subunit RAD3): null, classical genetics PMID:392240
- RAD51 (recombinase RAD51): reduction of function, classical genetics PMID:392240
- RAD52 (recombinase RAD52): reduction of function, classical genetics PMID:392240
- RAD6 (E2 ubiquitin-conjugating protein RAD6): null, classical genetics PMID:392240

Phenotype: resistance to chemicals: decreased (ozone)
Parent terms: is a resistance to chemicals: decreased
